Organism: Homo sapiens
Source: Enrichr library Enrichr Users Contributed Lists 2020
Set type: gene lists contributed by users
Resource: https://maayanlab.cloud/Enrichr

Genes (284):
ABCE1, ABHD17B, ABHD17C, ACOT9, ACSL3, ADAM9, AGFG1, AKIRIN2, ALG13, ANP32E, ARF4, ARHGAP11A, ARHGAP21, ARHGAP29, ASAH1, ATF1, ATP11B, ATP6AP2, ATP7A, ATRX, AVL9, AZIN1, BIRC8, BIVM, BMI1,
BNIP3, BNIP3L, BUB1, BZW1, CADM1, CANX, CAPRIN1, CAPZA2, CAV2, CBFB, CCDC47, CCNI, CCP110, CDC27, CDC50A, CDC73, CDK17, CELF1, CENPW, CEP170, CEP55, CGGBP1, CHMP1B, CHUK, CITED1,
CLK1, CLTC, CLVS1, CMTR2, CNIH1, CNOT6, COBLL1, COMMD3-BMI1, COPS2, COQ10B, CRIPT, CRLF1, CSNK1A1, CSNK1G3, DCAF7, DCUN1D5, DDX3X, DHX15, DNAJC9, E2F8, ECHDC1, ECT2, EDEM3, EID1, EIF1AX,
EIF1AY, EIF3A, EIF4EBP2, EMP1, ENPP2, EPS8, ESD, FIGNL1, FMR1, G2E3, G3BP2, GAMT, GFPT1, GGH, GLRB, GMCL1, GMCL2, GNG10, GNG12, GORAB, GPX8, HCCS, HIF1A, HNRNPA0, HNRNPH1,
HNRNPUL2, HSPA13, ID1, IGFBP4, INTS2, INTS8, ITM2B, IVNS1ABP, KLHDC2, KLHL2, KMT2E, KPNA4, KRAS, LBR, LIN54, LIN7C, LMNA, LRRC58, LRRFIP1, LSM14A, MANEA, MAPK6, MAT2B, MATR3, MEX3C,
MGAT2, MIS18BP1, MORC3, MORF4L2, MSANTD4, MTERF3, NAF1, NCAPG, NCAPG2, NONO, NPTN, NR2C2, NRAS, NT5DC1, NUCKS1, NUDCD1, NUDT21, NUSAP1, OGT, OTUD1, PANK3, PAPOLA, PDE4B, PDZRN3, PFKL,
PFN1, PGRMC1, PICALM, PJA2, PLAGL1, PLEKHA3, PLS3, PNO1, PNPT1, PNRC2, POLE4, PPIP5K2, PPP2CA, PRDX1, PSMD14, PTGES3, PTP4A1, PURB, RAB14, RAB6A, RAB6C, RAB6D, RAD51, RAP1B, RAP1BL,
RBM39, RBM7, RFC4, RHOB, RLIM, RNF111, RNF115, RNF13, RNPC3, RPE, RPEL1, RPF1, RPF2, RPL15, RPL22L1, RPL39, RPL5, RRS1, RSRC2, S100B, SCOC, SDCBP, SEC63, SETD7, SETX,
SF3B6, SFPQ, SHCBP1, SIRAL2, SLAIN2, SLC25A13, SLC25A16, SLC33A1, SLC38A1, SMC4, SMNDC1, SNAP23, SORBS1, SPC25, SPTSSA, SQLE, SRSF11, SRSF2, SRSF3, SRSF7, ST3GAL1, ST3GAL6, STAM2, STK24, STRN3,
STT3A, STX7, SUMO1, SUZ12, SYAP1, TCERG1, TCF12, TDP2, TEX30, TFAP2A, TFDP1, TFDP3, TM9SF2, TMED10, TMED7, TMED7-TICAM2, TMEM106B, TMEM168, TMEM184C, TMEM9B, TNKS2, TPM4, TRA2A, TRA2B, TRAPPC8,
TRIM59, TRMT10C, TRMT6, TRPM7, TSPAN12, UBA3, UBE2D3, UBE2E3, UBR3, UGDH, UGP2, UQCRB, USP1, UTP18, UTRN, VAT1, VBP1, VCL, VPS35, XIAP, XPOT, YAF2, YIPF4, YIPF5, YWHAH,
YWHAQ, YY1, ZBTB1, ZBTB11, ZFAND6, ZFP36L1, ZFR, ZMYM1, ZRANB2

Gene list: B16 shLMNA RNASeq
